# mRNA cleavage factor complex

Organism: Xenopus tropicalis
Source: Gene Ontology annotations
Aspect: cellular component
Evidence codes: IBA biological aspect of ancestor; IEA electronic annotation

Any macromolecular complex involved in cleavage or polyadenylation of mRNA molecules.

Genes annotated directly (3):
- clp1 (cleavage factor polyribonucleotide kinase subunit 1): part of, IEA
- nudt21 (nudix hydrolase 21): part of, IEA; IBA
- pcf11 (PCF11, cleavage and polyadenylation factor subunit): part of, IEA; IBA

Further genes annotated to more specific terms (13):
- cpsf3 (cleavage and polyadenylation specific factor 3)
- cpsf4 (cleavage and polyadenylation specific factor 4)
- sympk (symplekin scaffold protein)
- cpsf4l (cleavage and polyadenylation specific factor 4-like)
- cpsf7 (cleavage and polyadenylation specific factor 7)
- ssu72 (SSU72 homolog, RNA polymerase II CTD phosphatase)
- wdr33 (WD repeat domain 33)
- LOC105948070 (pre-mRNA 3"-end-processing factor FIP1)
- cpsf1 (cleavage and polyadenylation specific factor 1)
- cpsf2 (cleavage and polyadenylation specific factor 2)
- cpsf6 (cleavage and polyadenylation specific factor 6)
- cstf1 (cleavage stimulation factor, 3' pre-RNA, subunit 1)
- fip1l1 (factor interacting with PAPOLA and CPSF1)

Identifier: GO:0005849
Parent terms: is a nuclear protein-containing complex
Child terms with annotated genes: mRNA cleavage and polyadenylation specificity factor complex (12); mRNA cleavage stimulating factor complex (1)
